ZNF516 (zinc finger protein 516)
Homo sapiens, ChEA3, GTEx co-expression library

Content: the 300 genes whose expression follows the factor's most closely across GTEx samples

Co-expressed genes (300):
LMBR1L CNTROB LRCH4 PHF8 PROSER3 UIMC1 STK11IP KIF27 TTLL3 TEX15 SUSD3 PHF13 NUP98 MED26 ZNF646 FBRS STRN4 PTPRVP CMTR1 TTLL4 SUPT20H ZMYM2 HERC5 IQCN R3HCC1L
NR6A1 OSR2 SF3A2 DPEP3 ISYNA1 BAZ2A KDM5B WDR90 SRRT MTMR3 DCAF4L1 KDM2A MSH5 CFAP92 C5orf58 EGLN2 PAQR7 SAP130 PLEKHG4 TESMIN MOV10 PRR23A PRAME DMRT1 KDM1A
TAF7L TDRD9 SENP1 MOV10L1 MRGBP C19orf84 CMTM1 MEX3B BAG6 NUP214 GGA1 ZNF200 ANKMY1 PASD1 FBXL13 ARID2 SIRPD SWT1 TRIM28 HENMT1 ZNF541 DCAF4L2 TSSK3 USP42 MEI1
PIWIL2 RFX2 ZCWPW1 SIN3B ALMS1 FAM209A IHO1 ATXN7L1 TLE4 ZNF707 DMRTC2 DCAF12L1 ARMC12 SEPTIN14 MAGEA4 VRK3 IFT122 MBD1 UBN1 MAGEB2 CMTM3 RSPH9 RNF138 CNTRL TSPYL6
RAE1 MDC1 RNF17 SETDB1 BRD8 MAGEC2 SHOC1 FAM209B MAGEB1 ZNF487 SPATA6 ASZ1 SLC22A16 SOFU1 DEFB123 KEL TRPC5OS ST7L PRRC2A SMG7 PHF1 ARRDC5 NOXRED1 GLB1L FAM193A
CCDC74B PRMT2IP CSNK1G2 CCDC74A TTC12 TDRD12 CNOT10 CNTD1 DAZL FAM229A HORMAD1 STAG3 CST9L TOPAZ1 SMC1B CATSPER1 MAGEB4 ANHX STK31 RBM44 MAGEC1 ACTL8 POLG2 PNMA6E LINC00174
TTC21A NFYA CEP131 SPATC1 EP400P1 LINC01016 RNF19B EID3 SYCP1 SPDYA TTC16 UTF1 CCDC171 SLC26A8 ATXN2L CTCFL MEIOB MORC1 SYCP3 SYCP2 RBM46 RGS22 BEND2 DDX4 GSTM3
APH1B STK36 MAJIN RNF40 CCDC172 UBR4 LINC00466 CDC14A DNAH14 MED25 DNHD1 TFDP3 MAGEA3 ZNF839 C5orf47 FKBP6 LUZP4 PIAS4 ZNF560 CEP162 MAP3K14-AS1 TEX14 DRICH1 TERB1 RBMXL3
ZBTB48 ESX1 SSX3 WT1 DUSP18 CCDC157 KIAA1210 ZNF609 ATRIP LOXHD1 LINC02367 FOXR2 DMRTB1 TEX22 SHARPIN FAM238A DCAF5 DNAJC4 CBX2 SECISBP2 FOXR1 RFX1 FMR1NB ISG20L2 TKTL1
ZNF473 WNK3 SUPT5H SLC25A31 FATE1 GAB4 LINC01019 DBF4B PHKG2 LINC01206 CFAP58 HSF2BP NUP188 CLEC12B LEF1-AS1 WFDC6 NELFE KIF24 TDRD1 HDGFL2 C18orf63 S100PBP KCTD19 SPMIP5 FAR2P1
CCHCR1 PRND RAB3IL1 HSPA1L SDK2 ZMYND15 ATP8B3 FBXO24 TRIM71 FAM53C TEX101 TRIM60 LINC02076 TMPO-AS1 EXD1 PIGV DOT1L NUP210L MAGEA1 RBMXL2 SAYSD1 DDX43 NPAP1 MAGEB6 SF3A1
PHF7 WDR62 SAMD15 SRRM2-AS1 UBBP4 HORMAD2 SAXO4 TBL2 SCML1 XAB2 MAGEA6 PPP4R3C MEIOSIN KRABD1 ADAD2 CMTM2 UBQLNL DRC7 IFT88 LIG3 RNF32 SYMPK C9orf43 USP32 SF1
